# GO0000790 nuclear chromatin

Organism: Homo sapiens
Source: miEAA, miRWalk GO mature

microRNAs (152):
hsa-miR-103a-3p, hsa-miR-203a-3p, hsa-miR-128-3p, hsa-miR-130a-3p, hsa-miR-199a-5p, hsa-miR-380-5p, hsa-miR-373-3p, hsa-miR-222-3p, hsa-miR-148b-3p, hsa-miR-106b-5p, hsa-let-7c-5p, hsa-miR-320a-3p, hsa-miR-301a-3p, hsa-miR-941, hsa-miR-423-5p, hsa-miR-21-5p, hsa-miR-125b-5p, hsa-miR-484, hsa-miR-30c-5p, hsa-miR-124-3p, hsa-miR-608, hsa-miR-500a-5p, hsa-miR-569, hsa-miR-92b-3p, hsa-miR-425-3p,
hsa-miR-935, hsa-miR-612, hsa-miR-17-3p, hsa-miR-146a-5p, hsa-miR-613, hsa-miR-30a-3p, hsa-miR-181b-5p, hsa-miR-130b-3p, hsa-miR-106b-3p, hsa-miR-204-5p, hsa-miR-503-5p, hsa-miR-449b-5p, hsa-miR-27a-3p, hsa-miR-155-5p, hsa-miR-769-5p, hsa-miR-217-5p, hsa-miR-324-3p, hsa-miR-20a-5p, hsa-miR-218-5p, hsa-miR-454-3p, hsa-miR-125a-5p, hsa-miR-590-3p, hsa-miR-135b-5p, hsa-miR-20a-3p, hsa-miR-23b-3p,
hsa-miR-107, hsa-miR-505-5p, hsa-miR-192-5p, hsa-miR-18a-5p, hsa-miR-195-5p, hsa-miR-181c-5p, hsa-miR-18b-5p, hsa-miR-98-5p, hsa-miR-375-3p, hsa-miR-181a-5p, hsa-miR-10b-5p, hsa-miR-485-5p, hsa-miR-216a-5p, hsa-miR-424-5p, hsa-miR-488-5p, hsa-miR-455-3p, hsa-miR-10a-5p, hsa-miR-16-5p, hsa-miR-30d-5p, hsa-miR-877-3p, hsa-miR-212-3p, hsa-miR-93-5p, hsa-miR-17-5p, hsa-miR-33a-5p, hsa-miR-340-5p,
hsa-let-7b-5p, hsa-miR-3615, hsa-miR-766-3p, hsa-miR-196b-5p, hsa-miR-18a-3p, hsa-miR-15b-5p, hsa-miR-335-5p, hsa-miR-26a-2-3p, hsa-miR-27b-3p, hsa-miR-802, hsa-miR-615-3p, hsa-miR-191-5p, hsa-miR-24-3p, hsa-miR-421, hsa-miR-32-5p, hsa-miR-19b-3p, hsa-miR-1226-3p, hsa-miR-137-3p, hsa-miR-30a-5p, hsa-miR-342-3p, hsa-miR-34a-5p, hsa-let-7e-5p, hsa-miR-7-5p, hsa-miR-181a-2-3p, hsa-miR-504-5p,
hsa-miR-328-3p, hsa-miR-1914-3p, hsa-miR-132-3p, hsa-miR-320b, hsa-miR-449a, hsa-miR-210-3p, hsa-miR-26b-5p, hsa-miR-182-5p, hsa-miR-331-3p, hsa-miR-196a-5p, hsa-miR-423-3p, hsa-miR-193b-3p, hsa-miR-605-5p, hsa-miR-199a-3p, hsa-miR-186-5p, hsa-miR-1260b, hsa-miR-101-3p, hsa-miR-149-5p, hsa-miR-25-3p, hsa-miR-450a-5p, hsa-miR-183-5p, hsa-let-7a-5p, hsa-miR-100-5p, hsa-miR-545-3p, hsa-miR-26a-5p,
hsa-let-7d-5p, hsa-miR-185-5p, hsa-miR-150-5p, hsa-miR-9-5p, hsa-miR-221-3p, hsa-miR-30b-5p, hsa-miR-1-3p, hsa-miR-296-3p, hsa-miR-338-3p, hsa-miR-630, hsa-miR-122-5p, hsa-miR-532-5p, hsa-miR-145-5p, hsa-miR-214-3p, hsa-miR-324-5p, hsa-miR-744-5p, hsa-miR-93-3p, hsa-miR-1285-3p, hsa-miR-215-5p, hsa-miR-138-5p, hsa-miR-2110, hsa-miR-433-3p, hsa-miR-15a-5p, hsa-miR-342-5p, hsa-miR-1301-3p,
hsa-miR-92a-3p, hsa-miR-19a-3p
